GO term: positive regulation of neuron apoptotic process
Species: Macaca mulatta
Database: Gene Ontology annotations
Description: Any process that activates or increases the frequency, rate or extent of cell death of neurons by apoptotic process.
Identifier: GO:0043525
Synonyms: positive regulation of programmed cell death, neurons; up regulation of neuron apoptosis; up-regulation of neuron apoptosis; upregulation of neuron apoptosis
Parent terms: is a positive regulation of apoptotic process; is a regulation of neuron apoptotic process
Regulates: positively regulates neuron apoptotic process
Child terms with annotated genes: positive regulation of oxidative stress-induced neuron intrinsic apoptotic signaling pathway (2)
Aspect: biological process
Evidence codes: IBA biological aspect of ancestor; IEA electronic annotation; ISS sequence or structural similarity

Genes annotated directly (4):
- BAX (BCL2 associated X, apoptosis regulator): involved in, IBA; ISS
- CCL3 (chemokine (C-C motif) ligand 3): involved in, ISS
- TFAP2B (transcription factor AP-2 beta): involved in, IEA; ISS
- TGFB2 (transforming growth factor beta 2): involved in, ISS; IEA

Genes annotated directly: involved in, IBA (11):
CASP5, MCL1, PAWR, CASP4, CASP9, F7FL02, CASP3, CASP10, CASP6, CASP7, CASP2

Genes annotated directly: involved in, IEA (9):
ATF4, BACE1, CTNNB1, DDIT3, FOXO3, GRN, PCSK9, PRNP, TNF

Further genes annotated to more specific terms (1):
- FBXW7 (F-box and WD repeat domain containing 7)
